Disease: autosomal recessive osteopetrosis 4
Species: Drosophila melanogaster
Database: Alliance of Genome Resources disease annotations
Description: An osteopetrosis characterized by autosomal recessive inheritance that has material basis in homozygous or compound heterozygous mutation in the CLCN7 gene on chromosome 16p13.
Identifier: DOID:0110944
Synonyms: infantile malignant osteopetrosis 2; OPTB4
Parent terms: is a autosomal recessive disease; is a osteopetrosis
Evidence codes: IEA electronic annotation

Associated genes (1):
- ClC-b (Chloride channel-b): implicated via orthology, IEA based on CLCN7 (Hsa), Clcn7 (Mmu)
